# sv (shaven)

Organism: Drosophila melanogaster
Source: GTRD 18.06
Method: at least one ChIP-seq meta-cluster of the factor in the promoter, -1000 to +100 bp from the transcription start site

Bound genes (1271):
140up, AANATL7, Abi, Ac13E, Ac78C, Acbp1, Acn, ACOX1, Act5C, Actn, Acyp2, Adck1, Adk2, AGO1, alc, Alg3, Alh, alien, Alp12, alpha-Man-Ib, alphaCOP, Als2, amon, AMPdeam, Amun,
AP-2alpha, aph-1, Apoltp, app, APP-BP1, apt, Aptx, aralar1, Argk1, Arglu1, ArgRS, Arl1, Arl5, Arp3, Arp5, Art3, Art8, aru, AsnRS, ASPP, asRNA:CR43257, asRNA:CR43964, asRNA:CR44031, asRNA:CR44429, asRNA:CR44512,
asRNA:CR44960, asRNA:CR44996, asRNA:CR45108, asRNA:CR45264, asRNA:CR45281, asRNA:CR45682, asRNA:CR45804, asRNA:CR45908, asRNA:CR45928, asRNA:CR45999, Atat, Atf3, Atg17, Atg2, Atg7, atos, aus, B52, ball, bark, bbg, bbx, BCAS2, bcd, Bem46,
Best1, betaggt-I, betaTub56D, bgcn, bib, bic, bigmax, bin3, blw, BOD1, Boot, bowl, brat, Brf, brk, brm, brwl, bs, Btk, Bulli, bun, bves, bys, c(3)G, C1GalTA,
C3G, Ca-alpha1T, cact, CAH3, caly, cana, CAP, Cap-H2, CBP, Cbp20, CCHa1-R, Cdc16, Cdk12, Cds, ced-6, CenG1A, Cerk, CG10026, CG10068, CG10077, CG10098, CG10147, CG10165, CG10237, CG10274,
CG10413, CG10418, CG10467, CG10479, CG10527, CG10555, CG10602, CG10628, CG10660, CG10694, CG1074, CG10747, CG10802, CG10804, CG10898, CG10947, CG1105, CG11089, CG11151, CG11170, CG11180, CG11248, CG11267, CG11309, CG1142,
CG11857, CG11858, CG11964, CG12093, CG12099, CG12118, CG12194, CG12299, CG12301, CG12316, CG12321, CG12325, CG12343, CG1236, CG12379, CG12480, CG12643, CG1275, CG12877, CG12909, CG12929, CG12935, CG13016, CG13018, CG13085,
CG13097, CG13101, CG13185, CG13390, CG13501, CG1354, CG13605, CG13631, CG13671, CG13807, CG13850, CG13887, CG13896, CG13901, CG13919, CG13921, CG13933, CG14100, CG14207, CG14314, CG14434, CG14610, CG14636, CG14645, CG14671,
CG14683, CG14711, CG14757, CG14762, CG14818, CG14882, CG14965, CG14968, CG15111, CG15118, CG15120, CG15141, CG15237, CG15390, CG15701, CG15747, CG15771, CG15894, CG15927, CG1602, CG1607, CG1620, CG1635, CG1662, CG17075,
CG17129, CG17260, CG17271, CG17294, CG17574, CG17646, CG17726, CG17778, CG17834, CG1785, CG17896, CG1792, CG17982, CG1812, CG18128, CG18476, CG18480, CG18549, CG18622, CG18659, CG18661, CG18809, CG1888, CG1907, CG1943,
CG1965, CG2004, CG2006, CG2100, CG2186, CG2211, CG2246, CG2258, CG2321, CG2656, CG2698, CG2915, CG2961, CG30010, CG30015, CG3009, CG30122, CG3032, CG30373, CG30411, CG3085, CG31021, CG3104, CG31125, CG31174,
CG31224, CG31368, CG31381, CG31431, CG3165, CG31789, CG31808, CG31855, CG31886, CG32075, CG32085, CG32100, CG32176, CG32264, CG32276, CG32448, CG3253, CG32590, CG32767, CG32808, CG32856, CG32982, CG33116, CG33155, CG33169,
CG33170, CG3348, CG33514, CG33695, CG33792, CG33932, CG34038, CG34056, CG34126, CG34140, CG34195, CG34213, CG34231, CG3437, CG34417, CG34447, CG3552, CG3556, CG3587, CG3609, CG3698, CG3744, CG3792, CG3842, CG3857,
CG3902, CG3909, CG4042, CG4049, CG4101, CG42240, CG42245, CG42260, CG42307, CG42353, CG42360, CG42361, CG42379, CG42380, CG42381, CG42542, CG42566, CG42613, CG42637, CG42671, CG42808, CG42837, CG4291, CG4294, CG4297,
CG4313, CG43293, CG43295, CG43736, CG44286, CG44569, CG4496, CG4497, CG45064, CG45065, CG45101, CG4558, CG4586, CG4592, CG4593, CG4619, CG4658, CG4707, CG4743, CG4860, CG4968, CG5001, CG5087, CG5096, CG5098,
CG5114, CG5131, CG5254, CG5292, CG5390, CG5439, CG5515, CG5535, CG5554, CG5611, CG5674, CG5757, CG5776, CG5805, CG5815, CG5846, CG5910, CG5916, CG5953, CG5973, CG6204, CG6415, CG6695, CG6785, CG6928,
CG6962, CG6966, CG7029, CG7071, CG7083, CG7099, CG7130, CG7148, CG7183, CG7208, CG7218, CG7246, CG7330, CG7379, CG7394, CG7627, CG7632, CG7639, CG7656, CG7668, CG7694, CG7737, CG7744, CG7841, CG7943,
CG7988, CG7992, CG8004, CG8034, CG8036, CG8079, CG8132, CG8142, CG8188, CG8209, CG8249, CG8306, CG8320, CG8353, CG8360, CG8372, CG8389, CG8419, CG8490, CG8531, CG8578, CG8788, CG8841, CG8892, CG9004,
CG9147, CG9164, CG9184, CG9393, CG9399, CG9471, CG9522, CG9586, CG9641, CG9743, CG9776, CG9849, CG9886, CG9921, CG9948, chas, chb, Chchd2, Chd1, CheA56a, CHES-1-like, chif, CHMP2B, chn, Chro,
Cht11, Cht7, Ciao1, cindr, Cip4, CkIalpha, cm, cmet, Cmpk, CNBP, CngA, cnn, Coa8, conv, Coq4, Coq7, corolla, Cox17, COX6B, COX7B, cpo, CR15345, CR33222, CR42875, CROT,
crp, Csl4, CstF64, Ctl2, ctp, cu, cuff, Cyp310a1, Cyp6u1, Cyt-b5, Cyt-c1L, D19B, dao, Daxx, Dci, DCTN6-p27, Ddx1, Df31, Dg, dgrn, Dh31-R, DhpD, Dic1, didum, DIP2,
dlg1, dnc, Dp1, dpa, Dph1, Dph4, Dpit47, Dpp10, dpr14, dpr20, Drat, dre4, drn, Drp1, ds, dsd, Dsp1, DUBAI, Duox, dup, Dus2, Dus3, dUTPase, Dyro, Dys,
Dysb, ebi, eEF1gamma, eEF2, egl, eIF1, eIF2Bbeta, eIF3a, eIF3c, eIF6, Eip75B, elav, elm, EloA, EloB, Elp5, Elp6, EMC4, EMC6, EndoG, Eno, Enoph, Ent2, Eogt, Epg5,
Ercc1, Ets96B, ey, FAM21, fax, FBgn0001974, FBgn0026370, FBgn0028336, FBgn0033356, FBgn0035416, FBgn0037636, FBgn0050497, FBgn0051713, FBgn0052226, FBgn0053199, FBgn0086031, FBgn0259234, FBgn0259700, FBgn0259704, FBgn0259705, FBgn0260441, FBgn0265180, FBgn0265191, FBgn0266526, Fbw5,
Fbxl4, Fem-1, Fer1HCH, Fer2LCH, Fhos, Fib, Fkbp14, fkh, fliI, Flo2, foi, for, fray, frc, fru, Fs, FucTB, Fur1, fws, gammaSnap1, gammaTub23C, Gapdh2, garz, gb, gce,
Gcn5, GCS2beta, GIIIspla2, GILT2, GlcAT-S, Glyp, Gmd, Gmppa, Golgin245, Golgin97, Gorab, Gpat4, Gpdh1, Gprk2, gro, Grx5, Gs2, GstO1, gukh, gw, gwl, Gyc76C, Hacd2, Hacl, Hat1,
hdm, Helz, Hem, HemK2, Herp, Hexo2, His2Av, Hmbs, Hmg-2, HmgZ, Hmt4-20, Hmu, HP1b, HP4, Hpf1, Hph, hpo, HPS1, Hr96, Hrb87F, Hrd3, Hs2st, Hs3st-A, Hsc70-4, Hsc70-5,
Hsepi, Hsp27, Hsp83, Hydr1, Idh3b, Idh3g, IleRS, imd, Ing5, Ino80, InR, IntS10, IntS4, IntS6, IntS9, Ip259, Irbp, Irbp18, Ire1, Irp-1A, ITP, jagn, jar, jigr1, JMJD6,
Jwa, Kah, Kal1, Karl, Kdm4B, Kdsr, Kmn2, Kpc1, kraken, l(2)gd1, l(2)k01209, l(3)72Dn, l(3)L1231, l(3)psg2, lama, Lamtor3, larp, Ldh, Lectin-galC1, lin-52, Lip4, Liprin-beta, Lipt1, Lk6, lncRNA:CR31044,
lncRNA:CR31840, lncRNA:CR32660, lncRNA:CR33218, lncRNA:CR34335, lncRNA:CR42657, lncRNA:CR42794, lncRNA:CR43126, lncRNA:CR43130, lncRNA:CR43287, lncRNA:CR43475, lncRNA:CR43650, lncRNA:CR43716, lncRNA:CR43883, lncRNA:CR44092, lncRNA:CR44103, lncRNA:CR44149, lncRNA:CR44209, lncRNA:CR44222, lncRNA:CR44339, lncRNA:CR44365, lncRNA:CR44503, lncRNA:CR44619, lncRNA:CR44651, lncRNA:CR44723, lncRNA:CR44810,
lncRNA:CR44814, lncRNA:CR44867, lncRNA:CR44895, lncRNA:CR44966, lncRNA:CR45168, lncRNA:CR45251, lncRNA:CR45291, lncRNA:CR45321, lncRNA:CR45355, lncRNA:CR45363, lncRNA:CR45444, lncRNA:CR45531, lncRNA:CR45588, lncRNA:CR45595, lncRNA:CR45643, lncRNA:CR45650, lncRNA:CR45660, lncRNA:CR45668, lncRNA:CR45808, lncRNA:CR45888, lncRNA:CR45906, lncRNA:CR46036, lncRNA:CR46102, lncRNA:flam, loj,
Lon, lqfR, LRP1, lute, Mad, MagR, magu, Mal-A5, Mapmodulin, mars, mask, mbc, mdy, MED15, MED16, MED17, MED27, MED30, MED7, Mef2, melt, MEP-1, Mer, MESK2, MFS10,
MFS18, mgr, Mic26-27, Mical, MICAL-like, mir-4981, mir-8, Mkk4, Mkp, Mkp3, mlt, Mnat9, Mob2, Moe, Mon1, moody, Mpc1, Mppe, mrj, Mrm2, mrn, MRP, mRpL23, mRpL24, mRpL34,
mRpL41, mRpL53, mRpS10, mRpS2, mRpS23, mRpS6, mrt, mrva, msi, msk, msn, Msp300, Mtch, mtd, mthl5, Mtl, mts, mtSSB, Mur2B, mus301, mus312, muskelin, Muted, Mybbp1A, myo,
MYPT-75D, Nacalpha, NaCP60E, Nadk1a, NC2alpha, nclb, ND-24, ND-ASHI, ND-MWFE, nebu, nej, Nelf-E, Neos, Nepl19, Nepl20, Nepl8, Nhe3, NimC4, ninaG, NK7.1, nkd, Nopp140, nord, Ns2, NSD,
ntc, Nuak, numb, Nup160, Nup98-96, nxf4, oaf, Oatp30B, Ogg1, or, orb, org-1, osp, OtopLa, out, oxt, p24-1, p53, P58IPK, P5CDh1, Pal1, Pal2, PAN3, papi, PAPLA1,
par-6, Patsas, Pax, pck, Pde6, Pdhb, Pdrg1, pds5, pes, Pex10, Pex11ab, Pgant1, Pgant3, PGAP3, Pgm1, PGS1, ph-d, ph-p, PHDP, Phyhd1, Pi3K21B, pico, Piezo, PIG-A, PIG-F,
PIG-G, PIG-L, PIG-M, PIG-Q, PIG-U, pigs, Pih1D1, pkaap, PKD, PlexA, pll, Plod, PNPase, pod1, PolD2, Polr2B, Polr2F, Polr2J, Pomp, pont, Pop2, POSH, Ppcs, Ppt1, prage,
Prip, prtp, Prx6a, psidin, Ptpmeg2, PTPMT1, pug, puml, px, PyK, Pyroxd1, r2d2, RabGGTa, RabGGTb, Rack1, Rad60, Ran, RanGAP, Rap1, RapGAP1, Ras85D, RasGAP1, Rbf2, Rbsn-5, rdgC,
Rdh1, rdog, Reck, red, Reg-5, Regnase-1, regucalcin, Reph, Reps, REPTOR, Rev1, Rgl, RhoGAP16F, RhoGAP19D, RhoGAP71E, RhoGDI, RhoGEF4, Rich, Rif1, Rint1, Ripalpha, Rlb1, Rlip, RluA-1, Rme-8,
RNaseZ, Rnp4F, RnrS, Root, row, RpL11, RpL12, RpL13A, RpL14, RpL17, RpL18, RpL22, RpL23A, RpL24, RpL26, RpL28, RpL30, RpL31, RpL32, RpL34b, RpL36, RpL37-1, RpL37A, RpL4, RpL41,
RpL7, RpL8, RpLP0, Rpn5, Rpp20, RpS14b, RpS15Aa, RpS16, RpS20, RpS21, RpS27A, RpS30, RpS4, RpS5a, RpS6, Rrp1, Rrp40, Rs1, Rsbp15, Rtel1, Rtnl1, rumi, SAK, SamDC, Samuel,
Sarm, sbb, scaRNA:MeU1b-A234, scaRNA:MeU5-C46, scat, SCCRO4, Sdb, sdk, sds22, sea, Sec20, Sec3, Sec6, Sec61alpha, sei, Seipin, Sema1a, Serinc, SerRS, Sesn, Setd3, Setx, Sf3b6, sff, Sfmbt,
Sfp26Ad, sgg, Shc, shep, sick, Sirt6, Sk2, SkpA, sky, SLC5A11, Slh, SLIRP2, sloth1, sloth2, sls, slv, sm, SMC2, SMC6, smg, Smg5, Smyd3, Snap29, Snapin, SNF4Agamma,
snoRNA:229, snoRNA:hts-a, snoRNA:Irbp-a, snoRNA:Me28S-A2113, snoRNA:Me28S-A774a, snoRNA:Me28S-A774b, snoRNA:Me28S-A982a, snoRNA:Me28S-G2173, snoRNA:Me28S-G3255a, snoRNA:Me28S-U2134a, snoRNA:Me28S-U2134b, snoRNA:Or-aca2, snoRNA:Or-aca5, snoRNA:Or-CD11a, snoRNA:Or-CD11b, snoRNA:Or-CD11c, snoRNA:Psi18S-1295, snoRNA:Psi18S-1347a, snoRNA:Psi28S-1175a, snoRNA:Psi28S-1232, snoRNA:Psi28S-2444, snoRNA:Psi28S-2562, snoRNA:Psi28S-2949, snoRNA:Psi28S-3327a, snoRNA:U49:66Da,
snoRNA:U49:66Db, snRNA:U6:96Ac, snRNP-U1-C, Snx21, Snx27, sofe, Sox102F, Sox15, sp3, Spase22-23, Spec2, spi, spict, spidey, Spn, spn-B, spri, Sptr, Sptz, Sqor, Src64B, Srp14, Sry-delta, Ssl1, SsRbeta,
sti, Stt3A, stumps, Su(P), Sugb, sut1, SuUR, Svil, swa, Syx1A, Syx4, TAF1C-like, tai, Tak1, tamo, Tango2, tank, Tapdelta, Tcs5, tefu, TfIIA-L, TfIIA-S, THG, Thor, ThrRS,
Timp, Tina-1, Tmem18, tmod, Tmx3, Tnpo, Tnpo-SR, Tob, Toll-7, Tom7, Top1, Top2, tou, TppII, Traf4, Traf6, tral, TRAM, Treh, Trmt6, tRNA:Asp-GTC-1-4, tRNA:Gln-TTG-2-1, tRNA:His-GTG-1-2, tRNA:His-GTG-1-3, tRNA:Ile-AAT-1-9,
tRNA:Leu-TAA-2-1, tRNA:Ser-CGA-1-4, tRNA:Trp-CCA-2-2, tRNA:Tyr-GTA-1-7, tRNA:Tyr-GTA-1-8, tRNA:Val-AAC-2-1, tRNA:Val-AAC-2-2, tRNA:Val-TAC-1-1, Trp1, Try29F, Tsp3A, Tsp42Eg, Tsp42El, Tsp42Eq, Tsp42Er, Tsp5D, tst, Ttc1, Ttc19, tth, TTLL12, ttv, tty, tun, Tusp,
tutl, twf, twz, tzn, U2af50, Uba2, Ubr3, Ucp4A, Ufc1, Ufsp1, Ugalt, Uhg4, Unc-115a, unc-5, Unr, usp, Usp12-46, Usp7, ValRS, ver, Vha100-2, Vha16-1, Vha16-5, Vps33B, Vps36,
Vps45, Vps50, vri, wac, Wdr59, whd, wrd, wtrw, X11L, Xbp1, Xe7, yem, yki, Ykt6, Ype, yps, Z600, Zaf1, zf30C, Zfrp8, ZnT63C
